Organism: Homo sapiens
Source: Enrichr library DepMap CRISPR GeneDependency CellLines 2023
Set type: genes whose CRISPR knockout reduces the fitness of a cancer cell line
Resource: https://depmap.org/

Genes (266):
RABL2A, AAAS, MYBL2, WDR73, LENG8, LCE3A, TNPO1, CIRSR, EIF5B, BLTP2, KLHL11, CD44, PRKAR1A, UMPS, VCL, STARD7, NASP, SHOC2, KMT2D, DPM3, MIOS, NUDT16L1, LMNA, VPS36, SPTSSA,
VTI1B, NCKAP1, UBE2Z, DDN, ZNF468, SOWAHC, PFDN4, UFM1, PTK2, HSBP1, GOLGA6L6, SCYL1, MANF, KDM8, ASS1, PI4KB, FERMT2, ITGB5, NME2, ANAPC13, FOXO3, METTL1, CWC25, POLE3, EXTL2,
UBE2H, BRCA2, CCDC43, LIN7C, HBS1L, DPY30, NFYA, KRT33A, TADA2A, DNAJA1, MPP2, BRD2, RMND5A, FGFR1, KHDC4, GLRX3, RBM10, MED19, CHTOP, MT2A, CASC3, JPH4, NFRKB, WWTR1, HJV,
ZEB2, CPAP, NUTM2A, CENPX, COASY, TOX4, TOR2A, SEPHS2, BRMS1, IMMT, OST4, C1QTNF4, ZNF593, SLC25A38, CNOT11, HAPLN2, PABIR1, KAT7, NPEPPS, WDR26, ARHGAP11A, MED10, ADAT3, CCDC12, FANCE,
C3orf38, TUBD1, RTTN, LRRC37A2, TEDC1, RAB10, GGN, CHTF8, FBLIM1, SGPP1, PSTK, EPOP, PROCA1, SSBP3, PCNT, KATNB1, LRRC71, RRAGA, CCP110, TEDC2, APH1A, ESCO2, NUDT17, KRTCAP2, CMIP,
MZT2A, KRTAP4-3, IGF1R, RILP, POLR3D, PTTG1, PKN2, DPM2, SERF2, PSMB11, SAP130, EMSY, NIPBL, TLCD1, TNS3, USE1, SEPSECS, VOPP1, RSRC2, IGF2BP2, UBA5, EFNA3, COIL, LUC7L2, TACC3,
CTDNEP1, SMARCAL1, FAM50A, C18ORF21, ATXN10, YPEL1, OR1D5, HNRNPA2B1, FANCF, CBFB, PRUNE1, RPP25L, CPAMD8, MYRF, ITGAV, BRCA1, SETD2, SLC25A41, APC, JUN, OR7G2, IRS2, EGLN1, CDC42SE1, TUBE1,
FZR1, PPP1R35, CYB5R4, EHMT2, KRT31, TIPARP, CEP295, TXNRD1, ETAA1, EEFSEC, SCNM1, GPI, BARD1, MAP2K7, PHF12, CHKA, ALDOC, BRAT1, KCTD10, TRIM33, CACNB3, GATAD2A, PPP1R3E, WDR48, XYLT2,
KIF18B, TMX2, H3-4, NR2C2AP, MAEA, CNOT9, SLC25A28, SCAF4, PC, LSM14A, OR4K1, SRRM2, MMACHC, CERS2, STK40, CDK6, LAMTOR4, NSMCE1, GON4L, RGPD4, OR4A5, MED7, PTMS, VPS16, SCAF1,
MSL1, PRPF39, PPIAL4G, METTL15, RHOA, UBE2S, CHTF18, TSEN34, RELA, PRKAG1, LGALS9B, DSCC1, SLC25A46, RBM33, MRGPRX3, LENG1, FANCM, ZNHIT1, ARPC2, UBAP2L, SVBP, JTB, NUP35, OR4C46, BRD1,
DIDO1, MORF4L1, ATP23, SLC2A1, HSPA14, FAM25A, PRDM10, PRCC, LEMD2, RGP1, OR1E2, ENO1, PDCD5, NKAPD1, TWF1, DDA1

Set: TM-31
